Relations of Homo sapiens RNF207 in MSigDB transcription factor motif sets, through Pathway Commons

RNF207 has its expression controlled by E2F1; MEF2A; RUNX1; TEAD1; TFCP2; TFDP1; ZBTB14.